Organism: Bos taurus
Source: Gene Ontology annotations
Aspect: molecular function
Evidence codes: IEA electronic annotation

Genes annotated directly: enables, IEA (11):
- BAG6 (BAG cochaperone 6)
- AMFR (autocrine motility factor receptor)
- NHERF4 (NHERF family PDZ scaffold protein 4)
- SYVN1 (synoviolin 1)
- CHMP3 (charged multivesicular body protein 3)
- SPATA2 (spermatogenesis associated 2)
- MARCHF6 (membrane associated ring-CH-type finger 6)
- VCP (valosin containing protein)
- DERL1 (derlin 1)
- PARK7 (Parkinsonism associated deglycase)
- TIFAB (TIFA inhibitor)

GO term: ubiquitin-specific protease binding
Binding to a ubiquitin-specific protease.
Identifier: GO:1990381
Synonyms: deubiquitinase binding; deubiquitinating enzyme binding
Parent terms: is a protease binding
